transcription elongation by RNA polymerase II
Canis lupus familiaris, Gene Ontology annotations

The extension of an RNA molecule after transcription pausing and promoter clearance at an RNA polymerase II promoter by the addition of ribonucleotides catalyzed by RNA polymerase II.

Identifier: GO:0006368
Synonyms: RNA elongation from Pol II promoter; transcription elongation by RNA polymerase II promoter; transcription elongation from RNA polymerase II promoter
Parent terms: is a DNA-templated transcription elongation; part of transcription by RNA polymerase II
Child terms with annotated genes: maintenance of transcriptional fidelity during transcription elongation by RNA polymerase II (1); transcription elongation-coupled chromatin remodeling (12)
Aspect: biological process
Evidence codes: IBA biological aspect of ancestor; IEA electronic annotation

Genes annotated directly (5):
- EAF2 (ELL associated factor 2): involved in, IEA; IBA
- LEO1 (LEO1 homolog, Paf1/RNA polymerase II complex component): involved in, IEA; IBA
- OPRL1 (opioid related nociceptin receptor 1): involved in, IEA; IBA
- TCEANC (transcription elongation factor A N-terminal and central domain containing): involved in, IBA
- TCEANC2 (transcription elongation factor A N-terminal and central domain containing 2): involved in, IBA

Genes annotated directly: involved in, IBA; IEA (8):
CTR9 SUPT4H1 A0A8I3MZ12 SUPT6H ELOF1 CDK9 PCID2 SUPT5H

Genes annotated directly: involved in, IEA (26):
A0A8I3N2M5, CDC73, EAF1, ELL, ELL2, ELL3, ELOB, ENY2, GTF2F1, GTF2F2, LOC100688271, LOC102152097, MYZAP, PAF1, PBRM1, POLR2E, POLR2G, POLR2H, POLR2L, RAD54L2, RPL11, RTF1, SETD2, SUPT16H, TCEA1,
TCEA3

Further genes annotated to more specific terms (9):
ASF1A, BRD2, EPOP, GLYR1, IWS1, POLR2I, SART3, SSRP1, USP15
